Disease: Alagille syndrome due to a JAG1 point mutation
Species: Homo sapiens
Database: Orphanet rare diseases and associated genes
Identifier: ORPHA:261619
Parent terms: is a Alagille syndrome

Associated genes (1):
- JAG1 (jagged canonical Notch ligand 1): disease-causing germline mutation(s), PMID:21934706
